serotonergic
Homo sapiens, Harmonizome dataset GeneRIF Biological Term Annotations

Set type: biological term
Association: gene-biological term associations from literature-supported statements describing functions of genes
Measurement: association by literature curation

Genes (28):
- ABCB1 (ATP binding cassette subfamily B member 1)
- ACE (angiotensin I converting enzyme)
- BDNF (brain derived neurotrophic factor)
- DRD2 (dopamine receptor D2)
- FEV (FEV transcription factor, ETS family member)
- GABRA5 (gamma-aminobutyric acid type A receptor subunit alpha5)
- HCRT (hypocretin neuropeptide precursor)
- HTR1A (5-hydroxytryptamine receptor 1A)
- HTR1B (5-hydroxytryptamine receptor 1B)
- HTR2A (5-hydroxytryptamine receptor 2A)
- HTR2C (5-hydroxytryptamine receptor 2C)
- HTR3E (5-hydroxytryptamine receptor 3E)
- HTR7 (5-hydroxytryptamine receptor 7)
- IDO1 (indoleamine 2,3-dioxygenase 1)
- LEP (leptin)
- LEPR (leptin receptor)
- LRRK2 (leucine rich repeat kinase 2)
- MAOA (monoamine oxidase A)
- MAOB (monoamine oxidase B)
- MAPT (microtubule associated protein tau)
- MECP2 (methyl-CpG binding protein 2)
- NDN (necdin, MAGE family member)
- SLC6A4 (solute carrier family 6 member 4)
- STX1A (syntaxin 1A)
- TAAR1 (trace amine associated receptor 1)
- TPH1 (tryptophan hydroxylase 1)
- TPH2 (tryptophan hydroxylase 2)
- TTR (transthyretin)
